GO term: positive regulation of mucus secretion
Species: Mus musculus
Database: Gene Ontology annotations
Description: Any process that activates or increases the frequency, rate or extent of the regulated release of mucus from a cell or a tissue.
Identifier: GO:0070257
Synonyms: positive regulation of mucus production
Parent terms: is a positive regulation of secretion; is a positive regulation of multicellular organismal process; is a regulation of mucus secretion
Regulates: positively regulates mucus secretion
Aspect: biological process
Evidence codes: IEA electronic annotation; IGI genetic interaction; IMP mutant phenotype; ISO sequence orthology; ISS sequence or structural similarity

Genes annotated directly (12):
- Adora3 (adenosine A3 receptor): acts upstream of or within, IGI with Ada (positively regulates mucus secretion) PMID:15240734; IMP (positively regulates mucus secretion) PMID:15240734
- Alox12b (arachidonate 12-lipoxygenase, 12R type): involved in, ISS; IEA; ISO
- Atg5 (autophagy related 5): acts upstream of or within, IMP (positively regulates mucus secretion) PMID:24185898
- Atg7 (autophagy related 7): acts upstream of or within, IMP (positively regulates mucus secretion) PMID:24185898
- Cyba (cytochrome b-245, alpha polypeptide): acts upstream of or within, IMP (positively regulates mucus secretion) PMID:24185898
- Egfr (epidermal growth factor receptor): involved in, ISO
- Map1lc3b (microtubule-associated protein 1 light chain 3 beta): acts upstream of or within, IMP (positively regulates mucus secretion) PMID:24185898
- P2ry2 (purinergic receptor P2Y, G-protein coupled 2): acts upstream of or within, IMP (positively regulates mucus secretion) PMID:17728398 | involved in, IEA
- Prkce (protein kinase C, epsilon): acts upstream of or within, IMP (positively regulates mucus secretion) PMID:17728398
- Ptger3 (prostaglandin E receptor 3 (subtype EP3)): involved in, ISO
- Ptger4 (prostaglandin E receptor 4 (subtype EP4)): involved in, ISO
- Sytl2 (synaptotagmin-like 2): involved in, IMP PMID:16716193
